Organism: Drosophila melanogaster
Source: Alliance of Genome Resources disease annotations
Evidence codes: IEA electronic annotation

Associated genes (1):
- Cep135 (Centrosomal protein 135kDa): implicated via orthology, IEA based on TSGA10 (Hsa)

Disease: spermatogenic failure 26
A spermatogenic failure due to acephalic spermatozoa that is characterized by acephalic spermatozoa due to breakage at the midpiece of the sperm that has material basis in homozygous or compound heterozygous mutation in the TSGA10 gene on chromosome 2q11.2.
Identifier: DOID:0111924
Synonyms: SPGF26; TSGA10-RELATED CONDITION
Parent terms: is a autosomal recessive disease; is a male infertility due to acephalic spermatozoa
